Organism: Homo sapiens
Source: Harmonizome dataset GeneRIF Biological Term Annotations
Set type: biological term
Association: gene-biological term associations from literature-supported statements describing functions of genes
Measurement: association by literature curation

Genes (121):
ABCA1, AD10, ADCY1, ADCY8, ADGRL3, ADRB1, ALPK1, AMBRA1, APOE, APP, BCL2, BCS1L, BDNF, C9orf72, CADPS2, CAMK2A, CAST, CFH, CHRNA3, CHRNA4, CNTNAP2, COL8A1, COMT, CREB1, CRH,
CRP, CYBB, CYP1A1, DAOA, DAOA-AS1, DEAF1, DLG1, DPP8, DPP9, DRD1, DRD2, DRD3, DRD4, EGF, FMR1, FOXP1, FTO, FUS, GAD2, GDNF, GHRL, GLDC, GPR37, GRN, HEXB,
HSD17B10, HTR1B, HTR2A, HTR2C, HTT, IDO1, IL2RA, IL2RB, INS, ITSN1, KCNMB4, KIAA0319, LEP, LRRK2, MANF, MAOA, MAPT, MBD5, MECP2, MIR21, MUC4, MYO3A, NLRP1, NLRP3, NOS1,
NOTCH3, NPBWR1, NPY, NR2E1, NR3C1, NRG1, OPRM1, OXTR, PAFAH1B1, PAK2, PARP1, PCLO, PDE4B, PER1, POMC, PRODH, PSEN2, PTEN, QRFPR, RAD51B, RELN, S100B, SLC19A1, SLC29A1, SLC2A1,
SLC5A7, SLC6A3, SLC6A4, SLC9A9, SNAP25, SNCA, SPAST, SYNJ1, TARDBP, TBX1, TGFA, TGM2, TNF, TOMM40, TOR1A, TPH2, TUBA1A, VAMP7, WNT1, YWHAE, ZNF804A

Gene set: behavioral
